Organism: Homo sapiens
Source: miEAA, GO Annotations indirect mature

microRNAs (100):
- hsa-miR-489-3p
- hsa-miR-6827-3p
- hsa-let-7g-3p
- hsa-miR-4637
- hsa-miR-665
- hsa-miR-371b-5p
- hsa-miR-4755-3p
- hsa-miR-766-3p
- hsa-miR-1236-3p
- hsa-miR-6884-5p
- hsa-miR-6864-5p
- hsa-miR-193a-5p
- hsa-miR-616-5p
- hsa-miR-590-3p
- hsa-miR-548ap-3p
- hsa-miR-6893-5p
- hsa-miR-1827
- hsa-miR-2276-5p
- hsa-miR-940
- hsa-miR-642a-5p
- hsa-miR-6882-5p
- hsa-miR-212-3p
- hsa-miR-182-5p
- hsa-miR-6860
- hsa-miR-340-3p
- hsa-miR-7159-3p
- hsa-miR-4478
- hsa-miR-548t-5p
- hsa-miR-4470
- hsa-miR-493-3p
- hsa-miR-498-5p
- hsa-miR-548as-3p
- hsa-miR-3685
- hsa-miR-4252
- hsa-miR-371a-5p
- hsa-miR-3613-3p
- hsa-miR-4301
- hsa-miR-6720-5p
- hsa-miR-215-5p
- hsa-miR-6777-3p
- hsa-miR-4649-3p
- hsa-miR-373-5p
- hsa-miR-548al
- hsa-miR-302d-5p
- hsa-miR-6849-3p
- hsa-miR-6808-5p
- hsa-miR-508-5p
- hsa-miR-181a-2-3p
- hsa-miR-7160-5p
- hsa-miR-302b-5p
- hsa-miR-15a-5p
- hsa-miR-3187-5p
- hsa-miR-372-5p
- hsa-miR-6892-3p
- hsa-miR-6126
- hsa-miR-8485
- hsa-miR-891b
- hsa-miR-4722-5p
- hsa-let-7c-3p
- hsa-miR-661
- hsa-miR-4742-3p
- hsa-miR-532-3p
- hsa-miR-5189-5p
- hsa-miR-500b-3p
- hsa-miR-1292-3p
- hsa-miR-885-3p
- hsa-miR-526b-5p
- hsa-miR-548aa
- hsa-miR-548ay-3p
- hsa-miR-877-3p
- hsa-miR-4793-3p
- hsa-miR-196a-3p
- hsa-miR-3121-3p
- hsa-miR-155-3p
- hsa-miR-1285-3p
- hsa-miR-3929
- hsa-miR-335-5p
- hsa-miR-548at-3p
- hsa-miR-7152-5p
- hsa-miR-3156-3p
- hsa-miR-5003-5p
- hsa-let-7a-2-3p
- hsa-miR-4796-3p
- hsa-miR-192-5p
- hsa-miR-493-5p
- hsa-miR-7703
- hsa-miR-612
- hsa-miR-1266-3p
- hsa-miR-16-5p
- hsa-miR-4635
- hsa-miR-5006-5p
- hsa-miR-548t-3p
- hsa-miR-103a-3p
- hsa-miR-485-5p
- hsa-miR-939-3p
- hsa-miR-3148
- hsa-miR-4445-3p
- hsa-miR-578
- hsa-miR-6512-3p
- hsa-miR-548az-5p

microRNA set: adrenal cortex formation (GO:0035802)
